# 18955564-TableS2a

Organism: Homo sapiens
Source: Harmonizome dataset GeneSigDB Published Gene Signatures
Set type: PubMedID
Association: gene-PubMedID associations by PubMedID of publication reporting gene signature
Measurement: association by data aggregation

Genes (143):
FCGR3B SLC22A16 INSYN2A TSBP1 APOBEC3B ANKRD36BP1 ADAM30 ZSCAN10 FZD5 SPACA5B APOBEC3A ADRB1 CENPVL1 KIR2DL4 SEPTIN11 PRDM16 NPTN CTNNA2 KLF16 PCDH8 PANX2 KCNQ1 BOLA1 AIG1 PIK3CG
ST8SIA2 H2BC5 RNH1 CRYGD GDNF GPR153 CENPB KCTD9 KLRD1 ACP3 GPR37 FNDC3B PTX3 PRKAR1A ROPN1B SOX1 BAX CYP4F2 BCHE LINC02907 ERFE ZNF575 BMP7 GLUL MS4A5
GPSM3 TMPRSS12 RTN4R KIR2DL1 HNF1B VWA5B2 C2orf80 ZNF784 APOH S1PR5 TAC1 ERICH3 GLIPR1 WNK2 SSR1 HPGD ZCCHC13 PCYT1B KLRC4 CCNJL CREB5 SCARF2 SH3TC2 C2orf78 AK5
NCR1 SLC11A2 SPAG17 KLK13 TNRC18 CD36 SEZ6L DRAXIN SCRT2 HSF4 HES7 LDHAL6B SLCO4C1 TMT1B KLRC2 KIR3DL1 FCRLB SPHKAP CRYAA CCDC83 PCDHGA7 FCGR3A TEKTL1 KRT86 NKX2-8
FAM9A LUZP4 SLITRK3 KLHL13 ANXA9 SYCP1 PAQR9 LGR4 TBKBP1 MARCO PEX10 PPP1R11P1 AVP TRIM15 PRR15 HECW1 CTCFL EPHA6 LPAR3 LCE5A TYMSOS EPB42 BTBD16 XK SEC14L5
SLC6A15 C2CD4B ZC3H11D FSCB SYCE1L SYN1 HBM C3AR1 NEUROG3 STOM FRAT1 CDH7 ZIC1 CXCL12 NUP62CL SPTLC3 MLC1 VWC2

Study: PMID:18955564
Link: http://genesigdb.org/genesigdb/signaturedetail.jsp?signatureId=18955564-TableS2a
